Organism: Homo sapiens
Source: miEAA, Cellular miRNAome Highly expressed mature

microRNAs (8):
hsa-miR-423-5p, hsa-let-7d-5p, hsa-let-7f-5p, hsa-miR-140-3p, hsa-let-7g-5p, hsa-let-7a-5p, hsa-miR-25-3p, hsa-miR-103a-3p

microRNA set: Highly expressed in Centroblast
